# PMC9838129-JEV2-11-12272-s004.xlsx-All Proteins In KIT-EVs-Unnamed 1 KIT

Organism: Homo sapiens
Source: Enrichr library Rummagene kinases
Set type: gene sets mined from supplementary tables of open-access papers
Resource: https://rummagene.com/

Genes (318):
CNDP2 GGT3P YWHAZ PPP1CC ZC3HAV1 GSTP1 STAT1 PSMA7 MYH9 CDC37 CD46 PDCD10 YWHAG HSP90AA4P GOT1 TWF1 ATP2B4 ANXA2P2 AHCY FABP5 RALA UBA1 ARF4 AKR1A1 VPS37B
CKB HSP90AA1 NRAS PAICS PLXNB2 TPI1 STK10 TAOK3 EFR3A TPM4 RHOA LGALS1 CCT7 RAB7A CAND1 CCT6A SLC44A1 USP5 PGD RPS3 KRAS PRKAR1A IFITM3 CD82 FERMT2
DIP2B NAPA GNB1 CAPZA1 HSPB1 CAP1 ATIC PCNA MDH1 SRGAP2 CCT8 ARPC1B CORO1A TUBB4B VPS4B ARPC2 AP2B1 PFKP MARK2 BASP1 S100A11 RAB2A VASP MSN ARPC3
NEDD4 SLC1A4 EZR MPP1 SDCBP PDLIM5 ADAM10 CCT4 PDXK ITGB3 SLC2A3 GRK6 LAP3 PACSIN2 GGTLC1 PTPRA MTHFD1 DSTN PSMA6 HSPH1 TSG101 TFRC WDR1 CD276 DBNL
ACLY CPNE1 PHGDH KIF14 EPB41 CORO1B RAB1A SLC2A14 CAB39 PDCD6IP HSPA8 AP2A1 ACTR3 CFL1 PGLS PEBP1 KIT ANO6 TPT1 MFGE8 BLVRA RALB ITGB1 PGAM1 RPSA2
SLC3A2 ADSS2 FERMT3 CCT5 ALDOA RAB10 CD59 GGTLC2 IQGAP1 ESYT1 FASN SNAP23 ACTN1 RPLP2 G6PD SLC16A3 ADD3 STXBP3 RAP1BL IFITM2 ITGAV PSMC3 VCL LIMS1 RAP1B
MINK1 PRKAR2A PLIN3 ARHGDIA TUBA1B RAB5C ANTXR2 CD81 ACTB RAP2C ACSL4 CD44 TMSB4X GGT1 GOLGA7 CNP CSTB VCP GNAI2 ZDHHC5 ATP1B3 SEPTIN7 PCBP1 STXBP2 TCP1
ANXA6 STK26 SERPINB1 PRDX6 DIAPH1 YWHAH CMPK1 GNA13 YWHAB HSP90AB1 CLTC PAG1 CBR1 CACYBP RAC2 ARPC5L CAPZA2 ITGA2 SLC38A2 RAB11B ABCC4 HSPA4 RAB14 YWHAQ IDH1
RPSA WASF2 ACTG2 CCT3 LYN CD9 ANXA2 GNAS STOM PPP2R1A EPHB1 GDI2 RPLP0 CCT2 PGAM4 VAT1 EHD2 UNC13D CYRIB IGSF8 BROX PKM ARRDC1 TAGLN2 TMBIM1
RAB8A NAP1L1 GAPDH GGTLC3 LRRC57 RPLP0P6 UGP2 CLIC4 TNPO1 EPB41L2 RDX ITGA4 YES1 YKT6 CPNE8 STIP1 ENO2 TPT1P8 ITGA5 LASP1 PFN1 NCSTN DNAJB1 RPL7 FKBP1A
RAP2B GLIPR2 ALDH9A1 GNAI3 KPNA2 PPP2CA TPM3 FKBP1C TWF2 MTPN CADM1 VIM PRKCB PPP1CA TUBA1C DNAJA2 MYL6 CAPZB SLC1A5 GSR GNB2 FABP5P3 STK24 PAFAH1B1 ATP1A1
PGK1 CAPNS1 PLSCR1 PLEKHO2 GGT2P EIF4A1 PSAT1 MVB12A ALDOC ANXA1 PLEK OTUB1 LDHB FLNA HSP90AB3P RAP1A ICAM1 CORO1C EEF1G F11R RFTN1 PDIA4 EHD1 NPEPPS GNAQ
PARK7 ENO1 PRDX1 RHOG BSG ACTR2 FHL1 TLN1 PPIA TNIK PLCB3 CDC42 CD63 FLNB SND1 EEF2 RAB5B EHD4

Study: PMC9838129
